GO term: phosphate transmembrane transporter activity
Species: Escherichia coli K-12
Database: Gene Ontology annotations
Description: Enables the transfer of phosphate ions from one side of a membrane to the other, up its concentration gradient. The transporter binds the solute and undergoes a series of conformational changes. Transport works equally well in either direction and is driven by a chemiosmotic source of energy. Secondary active transporters include symporters and antiporters.
Identifier: GO:0005315
Synonyms: inorganic phosphate transmembrane transporter activity
Parent terms: is a secondary active transmembrane transporter activity
Child terms with annotated genes: sodium:phosphate symporter activity (1); organophosphate:phosphate antiporter activity (3); ATPase-coupled phosphate ion transmembrane transporter activity (1)
Aspect: molecular function
Evidence codes: EXP inferred from experiment; IBA biological aspect of ancestor; IDA direct assay; IEA electronic annotation; IMP mutant phenotype; NAS non-traceable author statement; RCA reviewed computational analysis

Genes annotated directly (6):
- pstC (phosphate ABC transporter membrane subunit PstC): enables, IEA
- pstB (phosphate ABC transporter ATP binding subunit): enables, IDA PMID:3881386; IEA; IBA
- pitB (metal phosphate:H(+) symporter PitB): enables, EXP PMID:11489853; IMP PMID:11489853; IEA; IBA
- yjbB (putative inorganic phosphate export protein YjbB): enables, IMP PMID:21488939; IEA; RCA PMID:21488939
- pstA (phosphate ABC transporter membrane subunit PstA): enables, IDA PMID:3881386; IEA; IBA
- pitA (metal phosphate:H(+) symporter PitA): enables, IMP PMID:6998957; IEA; IBA

Complexes and other annotated entities (1):
- Phosphate ABC transporter complex: enables, NAS PMID:3881386

Further genes annotated to more specific terms (3):
- glpT (sn-glycerol 3-phosphate:phosphate antiporter)
- uhpC (inner membrane protein sensing glucose-6-phosphate)
- uhpT (hexose-6-phosphate:phosphate antiporter)
